mantle zone of r2Co
Mus musculus, Enrichr library Allen Brain Atlas

Set type: genes expressed above or below the brain average in a brain structure
Resource: http://www.brain-map.org/

Up-regulated or higher (301):
Aadacl4 Abca4 Ace Acer2 Ackr5 ACSM2A Ada Adck2 Adgrf2 Adgrg4 Agpat2 Alkbh4 Alpk2 Als2 Anxa9 Aqp5 Arhgap33 Arhgef12 Arhgef19 Arid5a Asb11 Asb2 Astn2 Atad2b Atp2a3
Bdkrb1 Bhlha9 Bnc2 Boc Bpifa2 Btg1 Bzw2 C10ORF76 C12ORF71 C15ORF43 C17ORF64 C19ORF24 C1ORF115 C1ORF21 C2ORF40 C3ORF18 C8b Ca7 Ca9 Casq2 Cass4 Ccdc117 Ccdc126 Ccdc157 Ccdc63
Ccdc85a Cd28 Cdc37 Cdh15 Cdh17 Cdh3 Cep192 Cep295nl Cep70 Cfap65 Chd7 Chn2 Chrna9 Chst14 Cldn1 Cldn2 Clec12a Clec16a Clec4n Cnksr3 Corin Cox4i2 Cryba2 Ctnna1 Cul5
Cxcr5 Cyp20a1 CYP2F1 CYP4F12 Cysltr1 Dctd Dennd10 Dipk1c Edar Eef1akmt2 Efnb1 Elovl2 Emx2 Eogt Eomes Ephx1 Esam Exph5 Ezr F13a1 F5 Faf1 Fam107a Fam117a Fbln5
Fbxl9 Fbxw8 Fignl1 Fmn1 Foxd1 Foxd3 Fzd4 Fzd9 Ggh Ghsr Gja5 Gldn Gna14 Gnat3 Gng13 Gng5 Gosr1 Gpr132 Gpr33 Gprc5c Grid2 Grin2c Grxcr2 Gsx1 Gsx2
Gzma Higd1b Hoxb9 Hp Ifne Igfbp2 Il1a Il6 Isx Jmjd8 Kcnk18 Kcnq4 Kdm6a KIAA0247 KIAA2026 Krt14 Krt4 Lep Lgals3 Lif LOC100130301 LOC100507656 LOC81691 Lpp Lpxn
Lrat Lrrc26 Lrrc32 Lrrc8a Mafb Mei1 Meltf Mex3a Mis18bp1 Mmp24 Morc1 Mpp7 Mr1 Mreg Ms4a3 Mtus1 Muc6 Mybpc1 Naalad2 Nbr1 Ndp Neurod1 Nfe2 Nfya Ngfr
Nipal4 Nobox Nol10 Notch2 Notch3 Nrm Ooep Or51b6 Or51s1 Or52b4 Or52d1 Osgin1 Otog Otx2 P2ry13 Pag1 Pbxip1 Pcdhgb7 Pcgf1 Pcolce Pcp2 Pds5b Pex10 Pggt1b Pgls
Phldb2 Pik3c2a Pla2g6 Plag1 Pold4 Pomc Popdc1 Pou2f1 Pou2f3 Prpf4 Prr15 Psd2 Pth1r Pvalb Pycr3 Pygm Qrfp Radil Ranbp10 Rgs1 Rhbdf2 Rps6ka1 Rtel1 Rtl4 S1pr3
Saxo2 Serpinb9 Sap130 Sh2d4b Slc16a9 Slc22a14 Slc22a4 Slc25a31 Slc2a10 Slc2a5 Slc9a3 Slc9a5 SLCO1A2 Smc1b Snrk Sostdc1 Sox6 Spatc1 Sprr3 Sspo Stk17b Stxbp3 Styk1 Suv39h2 Svep1
Synrg Taar5 Taf5 TAS2R4 TAS2R40 Tbx10 Tcn2 Tdrd9 Tek Tekt4 Tex13a Tfap4 Tjp2 Tle3 Tlx1 Tmem120b Tmem154 Tmem186 Tmem190 Tor3a Lcp1 TP53BP2 Trarg1 Trpm3 Trpv4
Tssc4 TTC30A Ube2d2a Unc119b Unc13d Unc5cl Vasn Vcam1 Vsig10 Vwa5b1 Vwc2 Wdr36 Wdr54 Wdr86 Wdsub1 Wfdc1 Wfdc2 Whrn Xkr8 Zbtb39 Zfp36l1 Zfp488 Zic1 Zic2 ZNF175
ZNF502

Down-regulated or lower (300):
Abi1, Actr8, Adh4, Aff4, Agl, Akap11, Alg5, Ankrd39, Hap1, Arhgef10l, Arl10, Arl16, Arnt2, Arvcf, Asb7, Ate1, Atg9b, Atp2b4, Atp6ap1, Atp8a1, B3GNT1, B4galnt2, Bank1, Bbs4, Bcr,
Begain, Bin1, Brd1, Brd3, C10ORF2, C11ORF73, C12ORF45, C12ORF50, C19ORF53, C19ORF66, C19ORF68, C1galt1c1, Cacna1b, Cacna1h, Cacng4, Cd200, Cd80, Cdh10, Cdh13, Cdk10, Cdk4, Cdk9, Cep170, Cer1, Chd5,
Chfr, Chmp1b, Cib2, Clcn1, Clcn2, Clspn, Cnpy3, Col6a2, Copg2, Cox19, Cpne1, Cpne6, Cpsf2, Creg2, Creld2, Crhbp, Csmd3, Cspg5, Cyld, Dbndd2, Dcp1b, Denr, Dguok, Dlk2, Dmwd,
Dnaaf5, Donson, Dpysl5, Dusp7, Dynll1, Eif2s2, Ephb6, Erp44, Esd, Fam50a, Fam76a, Farsb, Fbxl12, Fbxl2, Fbxo10, Fbxo25, Fbxw11, Fbxw2, Fcna, Fscn1, Fstl5, Fubp3, Fxyd6, Garnl3, Gdf3,
Gng4, Golga5, Gpm6a, Gps1, Grb2, Grin3a, Gtpbp4, Ngb, Hdgfl2, Hdgfl3, Herc4, Hnrnpab, Htatip2, Htt, Ica1l, Ids, Ift172, Isyna1, Jag2, Jpt1, Kcnn3, Kctd4, Keap1, Kidins220, L1cam, L3mbtl1,
Lin28b, Lmod3, Lpcat1, Lrrc4b, Lrrc7, Lta4h, Ly6h, Lyrm4, Man1b1, Map2k4, Mapk11, Mapt, Mbd5, Mboat7, Mecp2, Med11, Meox2, Mid2, Mlc1, Mrpl50, Myef2, N4bp1, Nectin2, Neil1, Nfatc2,
Nfrkb, Nipal3, Nlgn1, Nme5, Nsf, Ntsr2, Nub1, Nudcd1, Nudt11, Nup205, Nxph1, Ogfod1, Olfm2, Or4k5, Oscp1, P4hb, P4htm, Pam, Pcdh11x, Pcdh17, Pcdh19, Pdpk1, Pdxp, Pgam5, Pgrmc1,
Phlpp2, Pias2, Pitx1, Pkmyt1, Pnck, Pom121l2, Ppm1g, Ppp1cb, Ppp2r1a, Ppp3ca, Prmt1, Prpf18, Prrc2b, Psd, Psme1, Ptprg, Pym1, Rab26, Rab2a, Rab3gap1, Rab40b, Ralyl, Rasgef1a, Rasgrf2, Rbbp7,
Rgs17, Rgs2, Rhov, Rnpep, Robo1, Rpl10, Rpl21, Rpl27a, Rps11, Rps6ka4, Rps6kl1, Rrp15, Rtl1, S100pbp, Sack1f, Sbf1, Scn2a, Scn3b, Sdf4, Set, Sez6l, Sf3b1, Sgsm2, Sh3glb2, Shc3,
Shoc2, Sigirr, Sim2, Slc1a4, Slc23a2, Slc7a4, Smarca1, Snapc2, Sox12, Spats2l, Spen, Spock3, Sppl3, Spred3, Srek1, Srp14, Srr, Srsf1, Srsf3, St8sia3, Stard3nl, Stard4, Stau2, Sub1, Susd2,
Svop, Tafa5, Tapbp, Tcerg1l, Tfe3, Thap4, Timcc, Tll2, Tmeff2, Tmem179, Tmem238, Tmem50a, Tmem87b, Tnfrsf13c, Trerf1, Tro, Trp53bp1, Trub2, Ttc7, Ttyh3, Txndc17, Tyr, Uchl3, Ugdh, Unc13a,
Usp14, Usp21, Usp27x, Usp29, Vapa, Vgf, Vstm2b, Wac, Wdr1, Wdr6, Wrnip1, Yju2, Ylpm1, Zcchc12, Zdhhc22, Zfp1, Zfp523, Zfp661, Zfp74, Zfp879, Zfr2, Zfyve16, Zmym6, ZNF483
